# Smell

Organism: Homo sapiens
Source: Enrichr library PhenGenI Association 2021
Set type: genes mapped to variants associated with a trait
Resource: https://www.ncbi.nlm.nih.gov/gap/phegeni

Genes (23):
- ERC2 (ELKS/RAB6-interacting/CAST family member 2)
- ADRA1D (adrenoceptor alpha 1D)
- OR14C36 (olfactory receptor family 14 subfamily C member 36)
- OR5BN1P (olfactory receptor family 5 subfamily BN member 1 pseudogene)
- OR8H3 (olfactory receptor family 8 subfamily H member 3)
- SNX18 (sorting nexin 18)
- OR2M7 (olfactory receptor family 2 subfamily M member 7)
- PPARGC1A (PPARG coactivator 1 alpha)
- TOMM40 (translocase of outer mitochondrial membrane 40)
- STAB2 (stabilin 2)
- THEMIS (thymocyte selection associated)
- PPM1H (protein phosphatase, Mg2+/Mn2+ dependent 1H)
- SPON1 (spondin 1)
- NDUFA10 (NADH:ubiquinone oxidoreductase subunit A10)
- RPL7AP12 (ribosomal protein L7a pseudogene 12)
- NSF (N-ethylmaleimide sensitive factor, vesicle fusing ATPase)
- ESM1 (endothelial cell specific molecule 1)
- NCAM1 (neural cell adhesion molecule 1)
- PLPPR1 (phospholipid phosphatase related 1)
- OR4D6 (olfactory receptor family 4 subfamily D member 6)
- MIR573 (microRNA 573)
- PCDH9 (protocadherin 9)
- PTCHD4 (patched domain containing 4)
